RYR2
Homo sapiens, miEAA, miRTarBase mature

microRNAs (4):
hsa-miR-25-3p, hsa-miR-17-5p, hsa-miR-335-5p, hsa-let-7c-5p
